Cell type: Myeloid cell, Liver
Species: Mus musculus
Database: CellMarker 2.0
Cell Ontology: CL:0000763
Papers: PD-1 blockade improves Kupffer cell bacterial clearance in acute liver injury. The Journal of clinical investigation 2020 (PMID 33320839) | XYZeq: Spatially resolved single-cell RNA sequencing reveals expression heterogeneity in the tumor microenvironment. Science advances 2021 (PMID 33883145)
Tissue: Liver
Condition: normal

Marker genes (12):
- Ly6g (lymphocyte antigen 6 family member G): experiment (PMID 33320839)
- Adgre1 (adhesion G protein-coupled receptor E1): reported as F4/80; experiment (PMID 33320839)
- Myo1f (myosin IF): experiment (PMID 33883145)
- Pdcd1 (programmed cell death 1): reported as PD-1; experiment (PMID 33320839)
- Cd74 (CD74 antigen (invariant polypeptide of major histocompatibility complex, class II antigen-associated)): experiment (PMID 33883145)
- Ly6c1 (lymphocyte antigen 6 family member C1): experiment (PMID 33320839)
- MHCⅡ: experiment (PMID 33320839)
- Itgam (integrin alpha M): reported as Cd11b; experiment (PMID 33883145)
- PD-L1: experiment (PMID 33320839)
- Tgfb1 (transforming growth factor, beta 1): reported as Tgfb; experiment (PMID 33883145)
- Fcgr1 (Fc receptor, IgG, high affinity I): reported as CD64; experiment (PMID 33320839)
- Ptprc (protein tyrosine phosphatase receptor type C): experiment (PMID 33320839)
